Gene set: Foot Oligodactyly
Species: Homo sapiens
Database: Harmonizome dataset DisGeNET Gene-Phenotype Associations
Link: https://www.disgenet.org/browser/0/1/0/C4281601
Set type: phenotype
Association: gene-phenotype associations curated from genetic association studies
Measurement: genetic association by data aggregation from genome-wide association and other genetic association studies

Genes (9):
- APC (APC regulator of Wnt signaling pathway)
- DLL4 (delta like canonical Notch ligand 4)
- GLI3 (GLI family zinc finger 3)
- LRP4 (LDL receptor related protein 4)
- PORCN (porcupine O-acyltransferase)
- SF3B4 (splicing factor 3b subunit 4)
- SMOC1 (SPARC related modular calcium binding 1)
- WNT10B (Wnt family member 10B)
- WNT7A (Wnt family member 7A)
